# pyroglutamyl-peptidase activity

Organism: Danio rerio
Source: Gene Ontology annotations
Aspect: molecular function
Evidence codes: IEA electronic annotation

Catalysis of the release of the N-terminal pyroglutamyl group from a peptide or protein.

Genes annotated directly (3):
- pgpep1l (pyroglutamyl-peptidase I like): enables, IEA
- trhde.1 (thyrotropin releasing hormone degrading enzyme, tandem duplicate 1): enables, IEA
- trhde.2 (thyrotropin releasing hormone degrading enzyme, tandem duplicate 2): enables, IEA

Identifier: GO:0016920
Parent terms: is a cysteine-type peptidase activity; is a omega peptidase activity
